GO term: G-rich strand telomeric DNA binding
Species: Mus musculus
Database: Gene Ontology annotations
Description: Binding to G-rich, single-stranded, telomere-associated DNA.
Identifier: GO:0098505
Parent terms: is a single-stranded telomeric DNA binding
Aspect: molecular function
Evidence codes: IBA biological aspect of ancestor; IEA electronic annotation; ISO sequence orthology

Genes annotated directly (4):
- Hnrnpa2b1 (heterogeneous nuclear ribonucleoprotein A2/B1): enables, ISO
- Pot1a (protection of telomeres 1A): enables, IBA; ISO
- Pot1b (protection of telomeres 1B): enables, IBA; ISO
- Terf2 (telomeric repeat binding factor 2): enables, IBA; IEA; ISO

Genes annotated directly: enables, IEA; ISO (7):
- Ctc1 (CTS telomere maintenance complex component 1)
- Hnrnpa1 (heterogeneous nuclear ribonucleoprotein A1)
- Nabp2 (nucleic acid binding protein 2)
- Rpa1 (replication protein A1)
- Rpa2 (replication protein A2)
- Terf1 (telomeric repeat binding factor 1)
- Terf2ip (telomeric repeat binding factor 2, interacting protein)
